# Eccrine dermal cylindroma

Organism: Homo sapiens
Source: Enrichr library DisGeNET
Set type: genes associated with a disease
Resource: https://www.disgenet.org

Genes (10):
CYLD, DKK2, FN1, FTMT, GPC3, MELTF, MT1L, MYB, NFIB, TSC1
